microRNA set: Mprip
Species: Mus musculus
Database: miEAA, miRTarBase mature

microRNAs (10):
- mmu-miR-3085-3p
- mmu-miR-3110-5p
- mmu-miR-129-2-3p
- mmu-miR-3064-5p
- mmu-miR-1896
- mmu-miR-5125
- mmu-miR-425-5p
- mmu-miR-758-3p
- mmu-miR-129-1-3p
- mmu-miR-301b-3p
